17131328-TableII
Homo sapiens, Harmonizome dataset GeneSigDB Published Gene Signatures

Study: PMID:17131328
Link: http://genesigdb.org/genesigdb/signaturedetail.jsp?signatureId=17131328-TableII
Set type: PubMedID
Association: gene-PubMedID associations by PubMedID of publication reporting gene signature
Measurement: association by data aggregation

Genes (32):
- ADCY6 (adenylate cyclase 6)
- ALDH7A1 (aldehyde dehydrogenase 7 family member A1)
- ANKRD60 (ankyrin repeat domain 60)
- AP2M1 (adaptor related protein complex 2 subunit mu 1)
- BLK (BLK proto-oncogene, Src family tyrosine kinase)
- C2orf42 (chromosome 2 open reading frame 42)
- CTAG2 (cancer/testis antigen 2)
- DBF4 (DBF4-CDC7 kinase regulatory subunit)
- DMAC2L (distal membrane arm assembly component 2 like)
- EIF2AK1 (eukaryotic translation initiation factor 2 alpha kinase 1)
- EYS (EGF-like photoreceptor maintenance factor)
- FAM120A (family with sequence similarity 120 member A)
- FUBP3 (far upstream element binding protein 3)
- GARIN2 (golgi associated RAB2 interactor family member 2)
- GCSH (glycine cleavage system protein H)
- HAVCR1 (hepatitis A virus cellular receptor 1)
- HM13 (histocompatibility minor 13)
- IMPDH1 (inosine monophosphate dehydrogenase 1)
- IMPDH2 (inosine monophosphate dehydrogenase 2)
- KCND3 (potassium voltage-gated channel subfamily D member 3)
- NUF2 (NUF2 component of NDC80 kinetochore complex)
- PCLAF (PCNA clamp associated factor)
- PPP1R2 (protein phosphatase 1 regulatory inhibitor subunit 2)
- PSPH (phosphoserine phosphatase)
- RRM1 (ribonucleotide reductase catalytic subunit M1)
- ST7 (suppression of tumorigenicity 7)
- SUGT1 (SGT1 assembly cochaperone of MIS12 kinetochore complex)
- TALDO1 (transaldolase 1)
- TCEA1 (transcription elongation factor A1)
- TRAF3 (TNF receptor associated factor 3)
- TRIM3 (tripartite motif containing 3)
- UGT2B4 (UDP glucuronosyltransferase family 2 member B4)
